# biogenic amine metabolic process

Organism: Rattus norvegicus
Source: Gene Ontology annotations
Aspect: biological process
Evidence codes: ISO sequence orthology

The chemical reactions and pathways occurring at the level of individual cells involving any of a group of naturally occurring, biologically active amines, such as norepinephrine, histamine, and serotonin, many of which act as neurotransmitters.

Genes annotated directly (1):
- Mecp2 (methyl CpG binding protein 2): acts upstream of or within, ISO

Further genes annotated to more specific terms (69):
- Agtr1a (angiotensin II receptor, type 1a)
- Agtr2 (angiotensin II receptor, type 2)
- Akr1b1 (aldo-keto reductase family 1 member B1)
- Aldh2 (aldehyde dehydrogenase 2 family member)
- Amd1 (adenosylmethionine decarboxylase 1)
- Aoc1 (amine oxidase, copper containing 1)
- Atp7a (ATPase copper transporting alpha)
- Azin1 (antizyme inhibitor 1)
- Azin2 (antizyme inhibitor 2)
- Comt (catechol-O-methyltransferase)
- Crhr2 (corticotropin releasing hormone receptor 2)
- Cyp2d4 (cytochrome P450, family 2, subfamily d, polypeptide 4)
- Dao (D-amino-acid oxidase)
- Dbh (dopamine beta-hydroxylase)
- Ddc (dopa decarboxylase)
- Dhps (deoxyhypusine synthase)
- Doxl1 (diamine oxidase-like protein 1)
- Doxl2 (diamine oxidase-like protein 2)
- Drd2 (dopamine receptor D2)
- Ednra (endothelin receptor type A)
- Epas1 (endothelial PAS domain protein 1)
- Gata3 (GATA binding protein 3)
- Gch1 (GTP cyclohydrolase 1)
- Gnat2 (G protein subunit alpha transducin 2)
- Gpr37 (G protein-coupled receptor 37)
- Grin2a (glutamate ionotropic receptor NMDA type subunit 2A)
- Hand2 (heart and neural crest derivatives expressed 2)
- Hdc (histidine decarboxylase)
- Hnmt (histamine N-methyltransferase)
- Hprt1 (hypoxanthine phosphoribosyltransferase 1)
- Insm1 (INSM transcriptional repressor 1)
- Kl (Klotho)
- Ldc1 (leucine decarboxylase 1)
- LOC120101528 (spermidine synthase-like)
- Ly6e (lymphocyte antigen 6 family member E)
- Maoa (monoamine oxidase A)
- Maob (monoamine oxidase B)
- Mdga1 (MAM domain containing glycosylphosphatidylinositol anchor 1)
- Myo5a (myosin VA)
- Ndufs4 (NADH:ubiquinone oxidoreductase subunit S4)
- Npr1 (natriuretic peptide receptor 1)
- Nr4a2 (nuclear receptor subfamily 4, group A, member 2)
- Odc1 (ornithine decarboxylase 1)
- Paox (polyamine oxidase)
- Pnmt (phenylethanolamine-N-methyltransferase)
- Prg3 (proteoglycan 3, pro eosinophil major basic protein 2)
- Prkn (parkin RBR E3 ubiquitin protein ligase)
- Rnf180 (ring finger protein 180)
- Rtl4 (retrotransposon Gag like 4)
- Sat1 (spermidine/spermine N1-acetyl transferase 1)
- Sat2 (spermidine/spermine N1-acetyltransferase family member 2)
- Satl1 (spermidine/spermine N1-acetyl transferase-like 1)
- Slc1a1 (solute carrier family 1 member 1)
- Slc6a3 (solute carrier family 6 member 3)
- Slitrk1 (SLIT and NTRK-like family, member 1)
- Smox (spermine oxidase)
- Sms (spermine synthase)
- Smsl1 (spermine synthase like 1)
- Snca (synuclein alpha)
- Sncaip (synuclein, alpha interacting protein)
- Sncb (synuclein, beta)
- Spr (sepiapterin reductase)
- Srm (spermidine synthase)
- Sult1a1 (sulfotransferase family 1A member 1)
- Svs1 (seminal vesicle secretory protein 1)
- Tgfb2 (transforming growth factor, beta 2)
- Th (tyrosine hydroxylase)
- Tomt (transmembrane O-methyltransferase)
- Trh (thyrotropin releasing hormone)

Identifier: GO:0006576
Synonyms: biogenic amine metabolism; cellular biogenic amine metabolic process
Parent terms: is a amine metabolic process
Child terms with annotated genes: histamine metabolic process (4); catecholamine metabolic process (45); polyamine metabolic process (19); biogenic amine biosynthetic process (34); phenylethylamine metabolic process (2)
